Organism: Homo sapiens
Source: Enrichr library Rummagene signatures
Set type: gene sets mined from supplementary tables of open-access papers
Resource: https://rummagene.com/

Labelled down (131):
ABCB6, ABCD1, ACKR3, ACP2, ADGRG1, AGPAT2, AGRN, ARF5, ATP13A1, ATP13A2, ATP6AP1, AURKAIP1, BCAP31, BOK, C1QTNF6, CANT1, CD151, CD276, CD63, CD9, CENPB, CHPF2, CLCF1, CLCN7, CLIC3,
CLN3, CNPPD1, CRIP1, CSRP1, CST6, CTSA, CTSD, CYB561, CYB5R3, CYBC1, DGCR2, EPHB4, EPHX1, FBLN1, FBLN2, FBXW5, GBA1, GLMP, GPRIN2, GRINA, GRN, GSDMD, H2AJ, HACL2, HDHD3,
HFE, HPS6, IFITM2, IFITM3, ISG15, ISOC2, KCNN4, KLK7, KRT16, LFNG, LGALS3BP, LMF2, LPAR2, LRFN3, LRFN4, LSR, MAN1B1, MICOS10-NBL1, MUC16, MYL9, NAXE, NBL1, OXLD1, PAQR4, PAQR7,
PEX16, PGAP3, PIGT, PLAU, PLOD1, PLXNB2, PMEPA1, POR, PRRG2, PSENEN, PTK7, PTMS, R3HDM4, RHOC, RNF167, SCAND1, SCARA3, SEC61A1, SELENON, SERPINH1, SGSH, SLC12A9, SLC35B2, SLC35H1, SLC39A3,
SPSB2, SSR4, STIM1, SURF1, SURF4, TAGLN2, TIGD5, TINCR, TLCD1, TM9SF1, TMEM115, TMEM132A, TMEM150A, TMEM175, TMEM179B, TMEM184B, TMEM185B, TMEM250, TP53I13, TPCN2, TRAPPC5, TRIM47, UNC93B1, UQCRC1, VPS28,
VWA1, WLS, YIF1A, ZBTB9, ZDHHC5, ZNHIT2

Set: PMC3806867-pone.0077232.s004.xlsx-VENNTURE Gene List DOWN-6
Study: PMC3806867
